Organism: Mus musculus
Source: miEAA, miRPathDB GO Biological process mature

microRNAs (2):
- mmu-miR-186-5p
- mmu-miR-142a-5p

microRNA set: endothelial cell development
